Organism: Sus scrofa
Source: Gene Ontology annotations
Aspect: biological process
Evidence codes: IEA electronic annotation

Genes annotated directly: involved in, IEA (6):
ENPP1, SULT1B1, SULT1C3, SULT1C4, SULT1E1, SULT2B1

Further genes annotated to more specific terms (2):
- PAPSS1
- PAPSS2

GO term: 3'-phosphoadenosine 5'-phosphosulfate metabolic process
The chemical reactions and pathways involving 3'-phosphoadenosine 5'-phosphosulfate, a naturally occurring mixed anhydride. It is an intermediate in the formation of a variety of sulfo compounds in biological systems.
Identifier: GO:0050427
Synonyms: 3'-phosphoadenosine 5'-phosphosulfate metabolism; 3'-phosphoadenosine 5'-phosphosulphate metabolic process; 3'-phosphoadenosine 5'-phosphosulphate metabolism; 3'-phosphoadenylyl-sulfate metabolic process; 3'-phosphoadenylyl-sulfate metabolism; adenosine 3'-phosphate 5'-phosphosulfate metabolic process
Parent terms: is a sulfur compound metabolic process; is a purine ribonucleotide metabolic process; is a purine ribonucleoside bisphosphate metabolic process; is a oxoacid metabolic process
Child terms with annotated genes: 3'-phosphoadenosine 5'-phosphosulfate biosynthetic process (2)
